ahsp
Homo sapiens, Harmonizome dataset GeneRIF Biological Term Annotations

alpha hemoglobin stabilizing protein.  (NCBI Entrez Gene Database, 51327)

Set type: biological term
Association: gene-biological term associations from literature-supported statements describing functions of genes
Measurement: association by literature curation

Genes (7):
- AHSP (alpha hemoglobin stabilizing protein)
- GATA1 (GATA binding protein 1)
- HBA1 (hemoglobin subunit alpha 1)
- HBA2 (hemoglobin subunit alpha 2)
- HBB (hemoglobin subunit beta)
- NFE2 (nuclear factor, erythroid 2)
- POU2F1 (POU class 2 homeobox 1)
